cell wall-bounded periplasmic space
Aspergillus nidulans FGSC A4, Gene Ontology annotations

The region between the plasma membrane and the cell wall in organisms lacking an outer cell membrane such as yeast and Gram positive bacteria. The region is thinner than the equivalent in Gram negative bacteria.

Identifier: GO:0030287
Synonyms: cell wall bounded periplasmic space; cell wall-enclosed periplasmic space
Parent terms: is a periplasmic space
Aspect: cellular component
Evidence codes: IBA biological aspect of ancestor

Genes annotated directly (3):
- ANIA_00564 (putative histidine acid phosphatase): is active in, IBA
- ANIA_00300 (asparaginase ahrA): is active in, IBA
- ANIA_11111 (histidine phosphatase family protein): is active in, IBA
